# thrombocytopenia due to platelet alloimmunization

Organism: Homo sapiens
Source: Harmonizome dataset DISEASES Text-mining Gene-Disease Association Evidence Scores
Set type: disease
Association: gene-disease associations from automated text-mining of biomedical literature
Measurement: association by text-mining

Genes (57):
- SLC5A8 (solute carrier family 5 member 8)
- ITGA2B (integrin subunit alpha 2b)
- ITGA2 (integrin subunit alpha 2)
- GP9 (glycoprotein IX platelet)
- PAGE5 (PAGE family member 5)
- THPO (thrombopoietin)
- CLEC1B (C-type lectin domain family 1 member B)
- CAMLG (calcium modulating ligand)
- MYH9 (myosin heavy chain 9)
- CTPS1 (CTP synthase 1)
- GP5 (glycoprotein V platelet)
- CD109 (CD109 molecule)
- CD5 (CD5 molecule)
- IGHA1 (immunoglobulin heavy constant alpha 1)
- IGKV3-20 (immunoglobulin kappa variable 3-20)
- CD19 (CD19 molecule)
- DFFB (DNA fragmentation factor subunit beta)
- ITGB3 (integrin subunit beta 3)
- SIGLEC10 (sialic acid binding Ig like lectin 10)
- RNF112 (ring finger protein 112)
- SELP (selectin P)
- MPL (MPL proto-oncogene, thrombopoietin receptor)
- CD52 (CD52 molecule)
- PF4 (platelet factor 4)
- CD55 (CD55 molecule (Cromer blood group))
- CD59 (CD59 molecule (CD59 blood group))
- CEACAM8 (CEA cell adhesion molecule 8)
- SP100 (SP100 nuclear body protein)
- C3 (complement C3)
- IGHV4-39 (immunoglobulin heavy variable 4-39)
- SOCS2 (suppressor of cytokine signaling 2)
- IFNA1 (interferon alpha 1)
- CD40LG (CD40 ligand)
- CD47 (CD47 molecule)
- CD4 (CD4 molecule)
- CDR1 (cerebellar degeneration related 1)
- PPBP (pro-platelet basic protein)
- FCGR2A (Fc gamma receptor IIa)
- PIGA (phosphatidylinositol glycan anchor biosynthesis class A)
- WAS (WASP actin nucleation promoting factor)
- GP1BA (glycoprotein Ib platelet subunit alpha)
- ICAM3 (intercellular adhesion molecule 3)
- NAAA (N-acylethanolamine acid amidase)
- GP6 (glycoprotein VI platelet)
- CTSA (cathepsin A)
- FCGR1A (Fc gamma receptor Ia)
- F3 (coagulation factor III, tissue factor)
- IL11 (interleukin 11)
- IFNA2 (interferon alpha 2)
- CD79A (CD79a molecule)
- CD38 (CD38 molecule)
- TRIM21 (tripartite motif containing 21)
- CSF1R (colony stimulating factor 1 receptor)
- CLU (clusterin)
- PAX5 (paired box 5)
- F2 (coagulation factor II, thrombin)
- F5 (coagulation factor V)
